Organism: Danio rerio
Source: Gene Ontology annotations
Aspect: molecular function
Evidence codes: IEA electronic annotation

Genes annotated directly (1):
- gpcpd1: enables, IEA

GO term: glycerophosphocholine phosphodiesterase activity
Catalysis of the reaction: H2O + L-1-glycero-3-phosphocholine = glycerol-3-phosphate + choline.
Identifier: GO:0047389
Parent terms: is a phosphoric diester hydrolase activity
